Organism: Saccharomyces cerevisiae S288C
Source: Gene Ontology annotations
Aspect: molecular function
Evidence codes: IDA direct assay; IEA electronic annotation; IMP mutant phenotype

Genes annotated directly (1):
- GRE3 (trifunctional aldehyde reductase/xylose reductase/glucose 1-dehydrogenase (NADP(+))): enables, IDA PMID:11481678; IMP PMID:11481678; IEA

GO term: D-xylose reductase (NADPH) activity
Catalysis of the reaction: xylitol + NADP+ = D-xylose + NADPH + H+.
Identifier: GO:0032866
Synonyms: D-xylose:NADP reductase activity
Parent terms: is a aldose reductase (NADPH) activity
